GO term: regulation of G1 to G0 transition
Species: Homo sapiens
Database: Gene Ontology annotations
Description: Any process that modulates the frequency, rate or extent of G1 to G0 transition.
Identifier: GO:1903450
Synonyms: regulation of establishment of cell quiescence; regulation of G1/G0 transition
Parent terms: is a regulation of cell cycle process
Regulates: regulates G1 to G0 transition
Child terms with annotated genes: negative regulation of G1 to G0 transition (1)
Aspect: biological process
Evidence codes: IMP mutant phenotype

Genes annotated directly (3):
- RRP8 (ribosomal RNA processing 8): acts upstream of negative effect, IMP (part of cellular response to glucose starvation) PMID:21471221
- RPL23 (ribosomal protein L23): acts upstream of positive effect, IMP PMID:15314173
- MYBBP1A (MYB binding protein 1a): acts upstream of negative effect, IMP (part of cellular response to glucose starvation) PMID:21471221

Further genes annotated to more specific terms (1):
- TP53 (tumor protein p53)
